# PD071269

Organism: Homo sapiens
Source: Probes & Drugs

Targets (11):
- CYP2C9 (cytochrome P450 family 2 subfamily C member 9): biochemical pActivity 4.9
- KMT2A (lysine methyltransferase 2A): biochemical pActivity 4.4
- RORC (RAR related orphan receptor C): biochemical pActivity 4.5
- CYP2D6 (cytochrome P450 family 2 subfamily D member 6 (gene/pseudogene)): biochemical pActivity 5.1
- MEN1 (menin 1): biochemical pActivity 4.4
- TP53 (tumor protein p53): biochemical pActivity 4.5
- CYP1A2 (cytochrome P450 family 1 subfamily A member 2): biochemical pActivity 5.6
- LEF: biochemical pActivity 4.9
- ALDH1A1 (aldehyde dehydrogenase 1 family member A1): biochemical pActivity 4.55
- CYP3A4 (cytochrome P450 family 3 subfamily A member 4): biochemical pActivity 4.9
- CYP2C19 (cytochrome P450 family 2 subfamily C member 19): biochemical pActivity 7.4
